Organism: Mus musculus
Source: miEAA, miRTarBase mature

microRNAs (1):
mmu-miR-124-3p

microRNA set: Snx24
